microRNA set: CHD7
Species: Homo sapiens
Database: miEAA, TransmiR Transcription factors precursor

microRNAs (16):
hsa-mir-6829, hsa-mir-3648-2, hsa-mir-4765, hsa-mir-873, hsa-mir-3666, hsa-mir-6859-1, hsa-mir-1302-2, hsa-mir-663a, hsa-mir-4641, hsa-mir-1302-11, hsa-mir-4485, hsa-mir-4655, hsa-mir-6787, hsa-mir-6842, hsa-mir-876, hsa-mir-10396a
